Organism: Homo sapiens
Source: ChEA3 tissue library, ovary
Content: genes co-expressed with the factor in samples of this tissue

Co-expressed genes (300):
OGFRL1, SP9, NKX6-3, HAVCR1, SCIN, ATP5PBP2, DNER, NALF1, FIBCD1, BICC1, KLHL13, SPNS2, BARX1, NKX2-4, POU3F2, FXYD2, FXYD6-FXYD2, C12orf75, MSX2, GALNT14, GDF15, PFKFB3, IGFBP7, PURG, OTUB2,
RELN, SRGN, ADGRG6, NDUFB4P8, HOXA10, PGAM1, NPNT, ACO1, VSTM2B, ADAM9, SMTNL2, EREG, TFAP2B, FAM47B, SNX10, ACOT9, POGLUT2, GALNT11, LANCL1, GAS2L3, RPL7AP28, ITGB1, TNFRSF10B, HSPA4L, MICU1,
TGFA, LAMA1, SPP1, HKDC1, CDKN1A, DDIT4, IKBIP, FAT1, SLC1A1, OPN3, POU3F3, UBASH3B, HMX2, PPP2R5B, GLS, ACBD5, CXCL5, BNIP3, BMP6P1, LRATD2, GDA, SLCO4A1, PLCXD2, KIFBP, ADAM21,
TMEM178B, TRNP1, AC010970.2, NQO1, RAB9A, RP11-402G3.3, SH2D5, CRIM1, SLC16A6, HMSD, ITGB3, IGLVV-58, EML1, PFKP, PEG10, RDH10, HOXA10-HOXA9, RPL23AP10, NPPC, APAF1, NPM2, RHOB, MATCAP2, EIF4A2P2, GLRB,
EPDR1, FAS, AK4P3, GABARAPL1, SPNS3, GULP1, AKR1B1, RP11-356M20.1, ZNF816-ZNF321P, WSCD1, COL4A1, FAM199X, CRYZ, CCM2L, FLRT3, SYNGR3, DUSP5, KCNIP1, MYOF, VEZT, TMED5, PCDH20, DNMT3B, SLC2A13, SLC16A4,
USH1C, P3H2, TNFRSF11B, IFNWP19, HOXA9, AC008427.2, ABCA3, HMOX1, PON2, WWC2, LL22NC03-30E12.13, CNTNAP1, SLC39A10, TM2D2, LOXL2, BFSP1, DUSP3, PAQR5, PI4K2A, MCU, CEACAMP5, WDR47, SEMA4F, SRP68P1, PTPRM,
PNMA2, AP1S2, RPS15P9, RNF182, TUBB3, ATOSB, LITAF, IDE, EPAS1, LGALS1, MRC2, IL6, RP11-111F5.2, HDGFP1, JPT2, NCOA4, IQCJ-SCHIP1, APP, SGPP1, RP1-169K13.3, PRKAG2, PADI3, SPAG9, HSBP1, LDHA,
PVR, DENND5A, SEPTIN10, SPRING1, B4GAT1, TPM1, PITX3, PDK4, UBTD1, CYTL1, C1DP1, MTCL1, RIMBP3C, NF2, CYS1, TLL2, APBB1IP, OPTN, CD24, AC007325.4, SLC15A4, COPS4, TMEM233, RAB32, P4HA1,
RP1-139G21.4, GGT4P, MGLL, BDNF, RP11-427E4.1, CEMIP2, AMIGO2, ITGAV, TMEFF1, STC1, SEC23A, RPS6KA1, TMEM50A, ANGPTL4, PPIAL4C, SFRP1, SBK2, DCPH1, DPY19L1, PTPRJ, GINM1, LAMB1, IGLVIV-59, AK5, BLOC1S2,
UXS1, HOXA1, GLRX3, SPAG1, GPRIN2, TLCD4, RP11-343C2.7, CDC50A, DRAM1, VCAN, F2R, TAF13, KCNJ16, RP11-413E6.11, NEK4P2, HOXA11, C8orf58, GPX7, FGF2, NID2, MEMO1P4, SNPH, LL0XNC01-240C2.1, CTB-60B18.22, SNX18P26,
ICAM5, TGIF1, PLEKHA1, RGS20, RP11-157D18.2, ZNF702P, QPRT, ELOVL7, RANP1, NYAP1, PROCR, MTMR6, DNASE1L1, CRYM, FA2H, HACD3, BIVM, SLC17A3, MTMR9, LAMC1, ENTPD7, ALOX12B, MYO1E, PRDX3, MINPP1,
CARMIL1, EBI3, EDIL3, PPME1, IER3, ULBP2, HOXA5, AC007325.2, SERP2, SHB, COQ2, IGKV1OR-3, PRKAA2, STMN3, PPP2R1B, IL18, MINDY3, SLC4A7, TTBK2, CPOX, RNASEH1P2, DGCR6, CPEB2, SLC26A2, RPSAP24

Transcription factor: DMRTA2 (DMRT like family A2)
